# Infantile scoliosis

Organism: Homo sapiens
Source: Enrichr library Rare Diseases AutoRIF ARCHS4 Predictions
Set type: genes associated with a disease
Resource: https://amp.pharm.mssm.edu/geneshot/

Genes (200):
NCKAP5L, PLXNB1, TPM2, KLHL38, PLPP7, AC013461.1, LDHD, PFKM, PGM1, SLC25A4, TNNI2, KIF1C, ASAP3, DYNC1H1, NFE2L1, INTS1, GPC1, PACSIN3, ALPK3, PGAM2, TEAD1, PYGM, DAG1, RP11-958N24.1, ARHGEF10L,
ARHGEF17, DYRK1B, KLHL41, ALDH4A1, MPRIP, SNTA1, FHL3, SMTNL1, KIF1B, TNNC1, ARHGEF11, ACTN2, IPO13, RP11-766F14.2, SMYD1, MAP4, PTPA, PTPN23, KIF13A, SLC41A1, MAST2, ANKRD23, MYOM1, MYF6, RPL3L,
AMPD1, CTIF, ATP2A1, TRDN, MEGF8, MB, MICAL3, SMCO1, CH17-472G23.4, CASQ1, TXLNB, XIRP2, SCN4A, LRRC14B, MYADML2, FITM1, CKM, MYH2, TMEM132A, TNNC2, JPH2, MYO18B, HSPB8, EXOC7, SEMA6C,
PHLDB1, TRIM54, PPP1R3A, HDLBP, LMOD2, SLN, ZBTB47, TMOD4, CACNG1, SCAF1, ZC3H7B, C10orf71, NRAP, FBXO40, RTN2, MYBPC1, DAB2IP, FYCO1, ARHGAP35, HJV, NCOR2, STAC3, SYNM, MYO18A, PDE4DIP,
LRRC20, MYL1, TNNT1, GYS1, INPPL1, PTPRS, OBSL1, GTF3C1, NDST1, TAOK2, OBSCN, SRL, DVL1, TACC2, PEBP4, SPEG, LLGL1, COQ8A, SLC12A4, SGSM2, STK25, PPP1R3C, LRRC39, TOM1L2, CKMT2,
OGDH, ADSS1, SYPL2, MFN2, APOBEC2, TMEM184B, STYXL2, CUEDC1, SAMD4A, TCAP, MYOZ1, MTSS2, PLXNB2, MYOM3, ATN1, SVIL, PHKA1, ZFYVE9, SLC20A2, DCAF6, PERM1, ANKRD52, CAVIN4, FBP2, DVL3,
ATP2A2, CA3, ASB10, CARM1, DHRS7C, CRAT, CORO6, PACS2, BCAR1, UNC45B, MYPN, SCRIB, ENO3, CMYA5, TMEM63B, SMTNL2, COBL, TNNT3, TMEM38A, CACNB1, MYLK2, LDB3, USP13, NEB, FKBP10,
RBM24, SMG5, SHISA4, CAND2, LAMB2, CDC42BPB, CAP2, PDLIM3, SYNPO, CNOT12, MYBPC2, PLXNA1, SGCG, CACNA1S, DDR1, TSC2, NT5C1A, SGCA, PRKACA, MYOT, TTN, CDK16, FHL1, MYOM2, SIN3B
